ganglioside binding
Macaca mulatta, Gene Ontology annotations

Binding to a ganglioside, a ceramide oligosaccharide carrying in addition to other sugar residues, one or more sialic acid residues.

Identifier: GO:0035594
Parent terms: is a glycosphingolipid binding; is a ceramide binding
Child terms with annotated genes: ganglioside GM1 binding (3); ganglioside GM2 binding (1); ganglioside GM3 binding (1); ganglioside GT1b binding (2); ganglioside GP1c binding (1)
Aspect: molecular function
Evidence codes: IEA electronic annotation

Genes annotated directly (1):
- CLIP3 (CAP-Gly domain containing linker protein 3): enables, IEA

Further genes annotated to more specific terms (3):
- EPDR1 (ependymin related 1)
- PSAP (prosaposin)
- RTN4R (reticulon 4 receptor)
